DISEASES Text-mining Gene-Disease Association Evidence Scores
Organism: Homo sapiens
Source: Harmonizome
gene-disease co-occurrence scores from text-mining biomedical abstracts

CDKN1C (fallopian tube gestational choriocarcinoma)
PAX8, PAX2, AFP (childhood endodermal sinus tumor; An endodermal sinus tumor that occurs in children. (Human Disease Ontology, DOID_5342))
IQCB1, SLC17A5, POMC (verbal auditory agnosia; An agnosia that is a loss of the ability to recognising spoken words as semantically meaningful. (Human Disease Ontology, DOID_0060154))
NF2 (hypoglossal nerve neoplasm)
CBLIF, F3 (congenital intrinsic factor deficiency; A vitamin B12 deficiency that is characterized by megaloblastic anemia due to the absence of gastric intrinsic factor which results in abnormal vitamin B12 absorption. (Human Disease Ontology, DOID_0050734))
TG, TSHR, RET, NRAS, KRAS, HRAS (benign struma ovarii)
IGHV1-2, CD79A, SLC3A2, SLC5A8 (alpha chain disease; A heavy chain disease that results from an overproduction of alpha antibodies (IgA). (Human Disease Ontology, DOID_0060126))
SMUG1 (small intestine leiomyoma)
CAMP, DYSF, PIK3C2A, G6PD, F8, F2 (anterior compartment syndrome)
SV2C, SNAP25, GP2, FGFR3 (alcohol-related birth defect; A fetal alcohol spectrum disorder that results in damage to organs, bones, or muscles due to prenatal alcohol exposure. (Human Disease Ontology, DOID_0050668))
IFNA1 (lung mixed small cell and squamous cell carcinoma)
WT1, IL6 (renal wilms' tumor)
PPT1, TRH (benign mammary dysplasia)
ENO2, APOLD1 (large cell carcinoma with rhabdoid phenotype)
PYGB, PYGL, PYGM (glycogen storage disease ix)
KRT20, KRT7 (ovarian large-cell neuroendocrine carcinoma)
COG1, MAN1B1, COG4, COG8, B4GALT6, TF (congenital disorder of glycosylation type ii; A congenital disorder of glycosylation that involves malfunctioning trimming/processing of the protein-bound oligosaccharide chain. (Human Disease Ontology, DOID_0050571))
PGRMC1 (patulous eustachian tube; A eustachian tube disorder with a wider eustachian tube which allows a larger bolus of bacteria-laden material from the nasopharynx during an infection to enter the middle ear, causing a more fulminant infection. (Human Disease Ontology, DOID_12358))
ELOB, NGFR, MBP, BDNF (posterior cranial fossa meningioma)
KRT20, KRT7 (lung acinar adenocarcinoma)
CDSN, F5, MTHFR (lateral sinus thrombosis)
MOGS, TP53 (multifocal osteogenic sarcoma)
WIPF2, PNP, CD83 (specific bursitis often of occupational origin)
GH1 (protein-deficiency anemia)
TP53 (lung occult squamous cell carcinoma)
CALB2, NAPSA, CHGA, FTL, FTH1, POMC (dermoid cyst of ovary; OMIM mapping confirmed by DO. [SN]. (Human Disease Ontology, DOID_5117))
PGR, ERBB2, ESR1 (breast scirrhous carcinoma)
SEM1 (ovarian mucinous adenofibroma)
PGRMC1 (eustachian tube disease; A non-suppurative otitis media and eustachian tube disorder in which the tube is either too narrow or too wide. It can also be cuased by nasal inflammation which leads to inflammatory swelling and obstruction of the eustachian tube, which, in turn, leads to increased negative pressure in the middle ear and improper ventilation. (Human Disease Ontology, DOID_9739))
TARP (bile duct sarcoma; A sarcoma and malignant tumor of extrahepatic bile duct that is located_in the bile duct. (Human Disease Ontology, DOID_4064))
